PEMT
Homo sapiens, Harmonizome dataset Pathway Commons Protein-Protein Interactions

phosphatidylethanolamine N-methyltransferase. Phosphatidylcholine (PC) is the most abundant mammalian phospholipid. This gene encodes an enzyme which converts phosphatidylethanolamine to phosphatidylcholine by sequential methylation in the liver. Another distinct synthetic pathway in nucleated cells converts intracellular choline to phosphatidylcholine by a three-step process. The protein isoforms encoded by this gene localize to the endoplasmic reticulum and mitochondria-associated membranes. Alternate splicing of this gene results in multiple transcript variants encoding different isoforms. [provided by RefSeq, May 2012] (NCBI Entrez Gene Database, 10400)

Link: http://www.ncbi.nlm.nih.gov/gene/10400
Set type: interacting protein
Association: protein-protein associations from low-throughput or high-throughput protein-protein interaction data
Measurement: association by data aggregation

Genes (3):
HNF4A, PLA2G4A, SPP1
